Organism: Homo sapiens
Source: ChEA3 tissue library, prostate
Content: genes co-expressed with the factor in samples of this tissue

Co-expressed genes (300):
KIF13B, ARID1B, SORBS2, ZNF662, ATXN1, CFLAR, CEP68, INSR, FBXO32, ZNF532, HDAC4, MAML2, KANK1, SYTL4, TMEM178B, INO80D, ZFP36L2, FAM120B, BAZ2B, TNS1, BCL2, FARP1, BLTP1, ZNF292, ATXN7,
ZBTB20, KDM5D, PLA2R1, GPRASP1, TMEM63A, NSUN7, RGPD5, RBM47, SYNPO2, PDZRN3, RREB1, GTF2IRD2B, AFDN, ZNF655, LPP, CBLB, PER2, PARD3B, PPP1R12B, MEIS1, TSHZ2, UTY, TRANK1, IL1R1, ABI2,
LARGE1, DDX17, ZFP36, TET2, STON1, PALLD, CREBRF, HOOK3, THADA, NHSL2, SLC22A23, MPDZ, APOL4, AFF1, SIDT1, IGFBP5, MYO9A, NFIB, DMD, CARINH, GNE, CFAP44, PBX1, SNED1, SYNE1,
GK5, NPHP3, SOS1, ARMCX4, PXYLP1, ZNF704, PARM1, MACF1, TRAPPC12, SLC8A1, GOLGA2P5, CREB3L2, VPS13D, RORA, GSAP, CLMN, ZNF875, TRIM38, MPPED2, ZNF814, SH3YL1, ADCY2, ITGA1, AKAP13, CD302,
SPTBN1, MTMR10, SMG1, USP34, RBM5, DACH1, LDLRAD4, FOXP1, ENOSF1, SPDYE16, CDKL5, RGPD6, RUFY3, ZNF224, GTF2IRD2, WDR27, CRISPLD2, RBPMS, HECA, GARRE1, AOPEP, CRACR2A, BCAS1, LRCH3, CACNA1C,
ANKRD36, MBD5, DUSP1, FBXL20, ABCA8, FRMD4A, RAPGEF2, PARP8, AKNA, PARVA, ALPK1, PNISR, NKTR, TNRC6B, CRYBG1, SSBP2, MYLK, ZNF841, ALDH7A1, PLAGL1, PGAP1, EGR1, ADAM28, RP11-274B21.1, POU5F2,
ZNF493, CUX2, TCF7, KLF3, FOXO1, TTLL3, PCDH10, FMN1, SLC27A1, PIEZO2, CPAMD8, CA5B, NPIPB4, LAMA4, REV3L, AAK1, MAPK10, MYOCD, AHI1, RAB11FIP1P1, MDM4, SECISBP2, AUTS2, REL, FBXL7,
USF3, RSPH3, PSMG4, SMAD4, ZNF83, KIAA1217, SORL1, KANSL3, CHD9, SLC22A5, GRK3, SMG1P1, TBC1D8, CENPC, ITPR1, EDNRA, THSD4, MAP3K4, CARD8, SETBP1, CPED1, ZNF331, ZNF135, TIAM2, RNF180,
TEP1, ACVR2B, NOTCH2, ZNF594, COL4A3, GPM6B, GCC2, RASGEF1B, PHACTR2, RBMS3, HMBOX1, AHNAK, MAGI2, GNAQ, ZNF587, SMARCA2, PDE5A, TPM1, CSGALNACT1, ACCS, BNC2, APOL6, CSPG4P12, ITPR2, CCSER1,
MTMR3, TBCK, PHC3, ZNF69, IKZF2, TCF4, ZNF827, RIC3, ZNF506, SHROOM4, UTRN, TRIM56, ABCA5, TSKU, PHF21B, CD93, NBEA, GLB1L3, LRCH1, CGNL1, ST8SIA1, ROBO1, ZNF333, WDFY3, GSTM2,
AKAP19, NWD1, ELF2, TACC1, LRRTM2, TRIM2, SETD2, PDE7A, LRP2BP, GOLGA4, CPLANE1, SLMAP, POLR2J3, AC009060.1, PPP1R13B, PCDHGB7, ALMS1, DPY19L3, BOC, NEDD9, PLEKHA5, CHD2, MTUS1, VMP1, SVIL,
FOS, KCND3, BTG2, PAPPA, FNBP1, REV1, CSRP1, EVA1C, ZEB2, SLIT2, RP11-188C12.2, CPNE4, SORBS1, HECTD4, GAB1, SLC25A27, FAM135A, SHPRH, LONRF2, PLEKHM3, DMXL1, SMG1P3, SCN7A, EFCAB13, PNRC1

Transcription factor: SATB1 (SATB homeobox 1)
